Organism: Rattus norvegicus
Source: Reactome, Enrichment Map gene sets
Note: members projected from human orthologs

Genes (197):
Ggt1, Acsm4, Arnt, Sult6b1, Cyp39a1, Tpmt, Cbr3, Cyp4a3, Cyp2e1, Sult2b1, Ugt1a2, Ncoa1, Cyp7a1, Gstt2, Acss2, Ahcy, As3mt, Cyp24a1, Ugt3a1, Chac1, Cyp3a23-3a1, Fmo1, Adh4, Ugt1a5, Ugt2b,
Acsm2, Comt, Cyb5b, Ephx1, Gclc, Cyp11b1, Dpep2, Aadac, Cyp2c66, Cyp7b1, Cyp2d4, Gstm3, Gstk1, Rxra, Cyp4f4, Ahrr, Cyp1a1, Adh1c, Ugdh, Ugt1a3, Cyp1a2, Sult2a1, Tpst1, Cyp4a8, Pomc,
Ugt2b1, Abhd14b, Ugt2b15, Glyat, Cyp1b1, Sult1c2, Gsta5, Gsta2, Ugt2b37, Mat2a, Cyp2j3, Cyp11b2, Nnmt, Tpst2, Gstm5, Cyp2w1, Cyp4f1, Cyp21a1, Arnt2, Gsta1, Acss1, Gstm2, Ugt1a6, Gsto2, Cyp26c1,
Ggt5, Cyp2j16, Adh6, Ahr, Cyb5r3, Ces1d, Gstm1, Gstm7, Fdx1, Nat1, Gstz1, Hpgds, Cyp3a62, Gsta6, Aldh3a1, Sult2a6, Ugt2b34l1, Cmbl, Esd, Bphl, Cyp2a1, Ggt7, Cyp11a1, Cndp2, Ugt1a7,
Gstp1, Gss, Sult1b1, Mgst1, Oplah, Ncoa2, Cyp2a2, Ugp2, Cyp2a3, Ces2b, Gsta3, Dpep1, Cyp4b1, Aldh2, Paox, Fmo2, Uxs1, Nat3, Akr7a2, Fdx2, Sult1e1, Hsp90ab1, Sult1a1, Mat2b, Ptges3,
Cyp3a2, Cyp2c6, Cyp26a1, Mtarc2, Gclm, Cyp4a1, Aip, Akr1a1, Nqo2, Ggct, Gstm4, Cyp19a1, Cyp27b1, Ugt2b7, Ugt2a1, Aoc1, Adh5, Cyp4v3, Maoa, Chac2, Aoc3, Cyp2b21, Nr1h4, Ugt1a8, Cyp4a2,
Ugt2b17, Cyp2r1, Cyp46a1, Gstt1, Mgst3, Bpnt2, Cyp2f4, Nat2, Ggt6, Smox, Cyp26b1, Acsm5, Aldh1a1, Abhd10, Sult4a1, Tbxas1, Cyp2s1, Bpnt1, Cyp3a18, Acy3, AC097845.1, Cyp2u1, Maob, Fmo3, Aldh1b1,
Ptgs1, Mtr, Cyp11b3, Gsto1, Cyp27a1, Slc35d1, Mgst2, Glyatl3, Akr7a3, Cyp4f18, Cyp3a9, Mat1a, Fdxr, Podxl2, Ugt1a1, Cyp4f40, Cyp8b1, Ptgis, Cyp51, Sult2a2, Acy1, Adh7

Pathway: Biological oxidations
Identifier: R-RNO-211859.1
